Organism: Mus musculus
Source: miEAA, GO Annotations indirect mature

microRNAs (21):
mmu-miR-16-5p, mmu-miR-381-3p, mmu-miR-362-3p, mmu-miR-17-5p, mmu-miR-106a-5p, mmu-miR-146a-5p, mmu-miR-539-3p, mmu-miR-93-5p, mmu-miR-466f-3p, mmu-miR-20b-5p, mmu-miR-466i-3p, mmu-miR-17-3p, mmu-miR-15a-5p, mmu-miR-20a-5p, mmu-miR-340-5p, mmu-miR-499-5p, mmu-miR-126a-3p, mmu-miR-29b-3p, mmu-miR-34a-5p, mmu-miR-329-3p, mmu-miR-150-5p

microRNA set: positive regulation of mast cell chemotaxis (GO:0060754)
